Fibroblast, Skin, Squamous Cell Carcinoma
Homo sapiens, CellMarker 2.0

Cell Ontology: CL:0000057
Papers: Multimodal Analysis of Composition and Spatial Architecture in Human Squamous Cell Carcinoma. Cell 2020 (PMID 32579974)
Tissue: Skin
Condition: Squamous Cell Carcinoma

Marker genes (3):
- LUM (lumican): experiment (PMID 32579974)
- COL1A2 (collagen type I alpha 2 chain): experiment (PMID 32579974)
- COL1A1 (collagen type I alpha 1 chain): experiment (PMID 32579974)
